B cell receptor signaling pathway
Xenopus laevis, Gene Ontology annotations

The series of molecular signals initiated by the cross-linking of an antigen receptor on a B cell.

Identifier: GO:0050853
Synonyms: B cell receptor signalling pathway; B lymphocyte receptor signaling pathway; B lymphocyte receptor signalling pathway; B-cell receptor signaling pathway; B-cell receptor signalling pathway; B-lymphocyte receptor signaling pathway
Parent terms: is a antigen receptor-mediated signaling pathway
Aspect: biological process
Evidence codes: IEA electronic annotation

Genes annotated directly (2):
- klhl6.L (kelch like family member 6 L homeolog): acts upstream of or within, IEA
- klhl6.S (kelch like family member 6 S homeolog): acts upstream of or within, IEA
